Pathway: Positive regulators of hedgehog signaling pathway (HH-SMOP)
Species: Drosophila melanogaster
Database: FlyBase signaling pathways
Identifier: FBgg0000981
Parent terms: subgroup of Hedgehog signaling pathway (HH-SMO)

Members (43):
mir-12 Pi4KIIIalpha Pka-C1 wdb Notum Usp7 Uch-L5 Gprk2 hyx dlp Hipk Sumo mRNA-cap Smurf CkIalpha lwr bur Pka-R1 trol dco Usp8 Sulf1 shf mir-7 par-6
Ubr3 bam Rpn13 cno nej tws aPKC Su(var)2-10 C3G Rap1 mir-283 Gprk1 dally mts CkIIalpha gish Sxl Tnpo
